Organism: Sus scrofa
Source: Gene Ontology annotations
Aspect: biological process
Evidence codes: IEA electronic annotation

Genes annotated directly (3):
- UCK1 (uridine-cytidine kinase 1): involved in, IEA
- UCKL1 (uridine-cytidine kinase 1 like 1): involved in, IEA
- UCK2 (uridine-cytidine kinase 2): involved in, IEA

GO term: CMP biosynthetic process
The chemical reactions and pathways resulting in the formation of CMP, cytidine monophosphate.
Identifier: GO:0009224
Synonyms: CMP anabolism; CMP biosynthesis; CMP formation; CMP synthesis
Parent terms: is a pyrimidine ribonucleoside monophosphate biosynthetic process; is a pyrimidine ribonucleotide biosynthetic process; is a CMP metabolic process
